# hemochromatosis type 2A

Organism: Homo sapiens
Source: Alliance of Genome Resources disease annotations
Evidence codes: IAGP association of genotype and phenotype; IEA electronic annotation

A hemochromatosis type 2 that has material basis in homozygous or compound heterozygous mutation in the HJV gene on chromosome 1q21.

Associated genes (1):
- HJV (hemojuvelin BMP co-receptor): implicated, IAGP | implicated via orthology, IEA based on Hjv (Mmu)

Identifier: DOID:0111027
Synonyms: HFE2A; HJV-related condition
Parent terms: is a hemochromatosis type 2
